Compound: RAPACURONIUM BROMIDE
Species: Homo sapiens
Database: DGIdb

Targets (5):
- CHRND (cholinergic receptor nicotinic delta subunit): inhibitor; ChEMBL
- CHRNB1 (cholinergic receptor nicotinic beta 1 subunit): inhibitor; ChEMBL
- CHRNE (cholinergic receptor nicotinic epsilon subunit): inhibitor; ChEMBL
- CHRNG (cholinergic receptor nicotinic gamma subunit): inhibitor; ChEMBL
- CHRNA1 (cholinergic receptor nicotinic alpha 1 subunit): inhibitor; ChEMBL
